Organism: Canis lupus familiaris
Source: Gene Ontology annotations
Aspect: cellular component
Evidence codes: IBA biological aspect of ancestor; IEA electronic annotation

Genes annotated directly (4):
- A0A8I3N326: part of, IBA
- A0A8I3Q0S2: part of, IBA
- MAGOHB (mago homolog B, exon junction complex subunit): part of, IBA
- RBM8A (RNA binding motif protein 8A): part of, IEA

GO term: exon-exon junction subcomplex mago-y14
Component of the core exon-exon-junction complex (EJC). Fairly conserved in eukaryotes; in Drosophila, consists of the Mago and Y14 (tsunagi) gene products. Important for coupling nuclear and cytoplasmic events in gene expression. Inhibits the ATPase activity of eIF4AIII (Q9VHS8) to ensure a stable association of the EJC core with the mRNA.
Identifier: GO:1990501
Synonyms: exon junction subcomplex MAGOH-Y14; MGN-RBM8A complex
Parent terms: is a exon-exon junction complex; is a ATPase inhibitor complex
